# chorionic trophoblast cell differentiation

Organism: Bos taurus
Source: Gene Ontology annotations
Aspect: biological process
Evidence codes: ISS sequence or structural similarity

The process in which relatively unspecialized cells of the ectoplacental cone acquire specialized structural and/or functional features that characterize chorionic trophoblasts. These cells will migrate towards the spongiotrophoblast layer and give rise to syncytiotrophoblasts of the labyrinthine layer.

Genes annotated directly (2):
- E2F7 (E2F transcription factor 7): involved in, ISS
- E2F8 (E2F transcription factor 8): involved in, ISS

Further genes annotated to more specific terms (1):
ASCL2

Identifier: GO:0060718
Parent terms: is a cell differentiation; part of chorion development
Child terms with annotated genes: chorionic trophoblast cell development (1)
